polycythemia
Homo sapiens, Harmonizome dataset GeneRIF Biological Term Annotations

Abnormally high mass or concentration of red blood cells in the blood, either due to an increase in erythropoiesis or a decrease in plasma volume. (Experimental Factor Ontology, EFO_0005804)

Set type: biological term
Association: gene-biological term associations from literature-supported statements describing functions of genes
Measurement: association by literature curation

Genes (63):
- PTX3 (pentraxin 3)
- BCR (BCR activator of RhoGEF and GTPase)
- HAMP (hepcidin antimicrobial peptide)
- DNMT3A (DNA methyltransferase 3 alpha)
- STAT3 (signal transducer and activator of transcription 3)
- VHL (von Hippel-Lindau tumor suppressor)
- FIP1L1 (factor interacting with PAPOLA and CPSF1)
- ABL1 (ABL proto-oncogene 1, non-receptor tyrosine kinase)
- PRM2 (protamine 2)
- EPOR (erythropoietin receptor)
- MTHFR (methylenetetrahydrofolate reductase)
- HGF (hepatocyte growth factor)
- L3MBTL1 (L3MBTL histone methyl-lysine binding protein 1)
- MEFV (MEFV innate immunity regulator, pyrin)
- SH2B3 (SH2B adaptor protein 3)
- HDAC11 (histone deacetylase 11)
- HDAC9 (histone deacetylase 9)
- CSF2 (colony stimulating factor 2)
- LCN2 (lipocalin 2)
- F2 (coagulation factor II, thrombin)
- VEGFA (vascular endothelial growth factor A)
- F5 (coagulation factor V)
- TNF (tumor necrosis factor)
- PDGFRA (platelet derived growth factor receptor alpha)
- ACSL6 (acyl-CoA synthetase long chain family member 6)
- STAT5A (signal transducer and activator of transcription 5A)
- DKK3 (dickkopf Wnt signaling pathway inhibitor 3)
- GYPA (glycophorin A (MNS blood group))
- ASXL1 (ASXL transcriptional regulator 1)
- IFNA1 (interferon alpha 1)
- NFIX (nuclear factor I X)
- ERCC2 (ERCC excision repair 2, TFIIH core complex helicase subunit)
- IDH1 (isocitrate dehydrogenase (NADP(+)) 1)
- PIK3R1 (phosphoinositide-3-kinase regulatory subunit 1)
- NR3C1 (nuclear receptor subfamily 3 group C member 1)
- CRP (C-reactive protein)
- EDN1 (endothelin 1)
- MPL (MPL proto-oncogene, thrombopoietin receptor)
- ETV6 (ETS variant transcription factor 6)
- EPAS1 (endothelial PAS domain protein 1)
- IDH2 (isocitrate dehydrogenase (NADP(+)) 2)
- SOCS2 (suppressor of cytokine signaling 2)
- GSTT1 (glutathione S-transferase theta 1)
- EGLN1 (egl-9 family hypoxia inducible factor 1)
- SPRY4 (sprouty RTK signaling antagonist 4)
- CD177 (CD177 molecule)
- SPRY1 (sprouty RTK signaling antagonist 1)
- EIF2S1 (eukaryotic translation initiation factor 2 subunit alpha)
- IL11 (interleukin 11)
- TNFRSF11B (TNF receptor superfamily member 11b)
- KIT (KIT proto-oncogene, receptor tyrosine kinase)
- CTNNB1 (catenin beta 1)
- SPRY2 (sprouty RTK signaling antagonist 2)
- HMGA2 (high mobility group AT-hook 2)
- IL23A (interleukin 23 subunit alpha)
- JAK2 (Janus kinase 2)
- PLVAP (plasmalemma vesicle associated protein)
- PIK3R2 (phosphoinositide-3-kinase regulatory subunit 2)
- TET2 (tet methylcytosine dioxygenase 2)
- BCL2L1 (BCL2 like 1)
- CALR (calreticulin)
- NFE2 (nuclear factor, erythroid 2)
- SOCS3 (suppressor of cytokine signaling 3)
